Organism: Homo sapiens
Source: Harmonizome dataset GeneRIF Biological Term Annotations
Set type: biological term
Association: gene-biological term associations from literature-supported statements describing functions of genes
Measurement: association by literature curation

Genes (13):
ERCC5, ERCC6, ERCC8, GTF2H4, HIF1A, IL4, JUN, KAT2B, NEIL2, PARP1, PGBD3, TP53, XPC

Set: csb
